Phenotype: chemical compound accumulation: increased (reactive oxygen species generator)
Species: Saccharomyces cerevisiae S288C
Database: Saccharomyces Genome Database phenotype annotations
Parent terms: is a chemical compound accumulation: increased

Genes whose perturbation gives this phenotype (1):
- SIP18 (Sip18p): null, classical genetics, dehydration/rehydration, accumulation of ROS, an indicator of apoptosis, measured after dehydration/rehydration PMID:22181064
